Organism: Homo sapiens
Source: DGIdb

Targets (7):
- MAPK3 (mitogen-activated protein kinase 3): inhibitor; ChEMBL
- HRAS (HRas proto-oncogene, GTPase): JAX-CKB
- FGFR2 (fibroblast growth factor receptor 2): JAX-CKB
- BRAF (B-Raf proto-oncogene, serine/threonine kinase): JAX-CKB
- NRAS (NRAS proto-oncogene, GTPase): JAX-CKB
- MAP2K1 (mitogen-activated protein kinase kinase 1): JAX-CKB
- MAPK1 (mitogen-activated protein kinase 1): inhibitor; ChEMBL, TTD

Compound: TEMUTERKIB
